Natural killer CD4+ T cell, Skin, Head And Neck Squamous Cell Carcinoma
Homo sapiens, CellMarker 2.0

Papers: PD-L1 and ICOSL discriminate human Secretory and Helper dendritic cells in cancer, allergy and autoimmunity. Nature communications 2022 (PMID 35418195)
Tissue: Skin
Condition: Head And Neck Squamous Cell Carcinoma

Marker genes (3):
- KLRB1 (killer cell lectin like receptor B1): reported as CD161; experiment (PMID 35418195)
- CD3: experiment (PMID 35418195)
- CD4 (CD4 molecule): experiment (PMID 35418195)
